Organism: Homo sapiens
Source: miEAA, NPInter mature

microRNAs (1):
hsa-miR-155-3p

microRNA set: ZNF764
